agammaglobulinemia
Danio rerio, Alliance of Genome Resources disease annotations

A B cell deficiency that is caused by a reduction in all types of gamma globulins.

Identifier: DOID:2583
Synonyms: agammaglobulinemias; hypogammaglobulinemia; hypogammaglobulinemias; mu heavy chain deficiency
Parent terms: is a monogenic disease; is a lymphoproliferative syndrome; is a B cell deficiency; is a blood protein disease
Child terms with annotated genes: agammaglobulinemia 4 (1); isolated growth hormone deficiency type III (1); neurodevelopmental disorder with hypotonia, poor growth, dysmorphic facies, and agammaglobulinemia (1); agammaglobulinemia 5 (2); agammaglobulinemia 2 (2); agammaglobulinemia 1 (2); agammaglobulinemia 3 (1); agammaglobulinemia 6 (1); agammaglobulinemia 7 (1); agammaglobulinemia 9 (1); agammaglobulinemia 10 (2); autosomal recessive osteopetrosis 7 (1); immunodeficiency 59 (1); common variable immunodeficiency (28); X-linked agammaglobulinemia (3); adenosine deaminase deficiency (2); Agammaglobulinemia 8 (2)
Evidence codes: IEA electronic annotation

Associated genes (4):
- blnk (B cell linker): implicated via orthology, IEA based on BLNK (Hsa)
- btk (Bruton tyrosine kinase): implicated via orthology, IEA based on BTK (Hsa)
- lrrc8aa (leucine rich repeat containing 8 VRAC subunit Aa): implicated via orthology, IEA based on LRRC8A (Hsa)
- lrrc8ab (leucine rich repeat containing 8 VRAC subunit Ab): implicated via orthology, IEA based on LRRC8A (Hsa)

Further genes annotated to more specific terms (46):
- dclre1c (DNA cross-link repair 1C, PSO2 homolog (S. cerevisiae))
- cd81b (CD81 molecule b)
- ada2b (adenosine deaminase 2b)
- pik3r1 (phosphoinositide-3-kinase, regulatory subunit 1 (alpha))
- tnfrsf11a (tumor necrosis factor receptor superfamily, member 11a, NFKB activator)
- lrba (LPS-responsive vesicle trafficking, beach and anchor containing)
- nfkb1 (nuclear factor of kappa light polypeptide gene enhancer in B-cells 1)
- tcf3a (transcription factor 3a)
- tcf3b (transcription factor 3b)
- ikzf1 (IKAROS family zinc finger 1 (Ikaros))
- il21 (interleukin 21)
- sh3kbp1 (SH3-domain kinase binding protein 1)
- sel1l (SEL1L adaptor subunit of SYVN1 ubiquitin ligase)
- ms4a17a.11 (membrane-spanning 4-domains, subfamily A, member 17A.11)
- cd79b (CD79b molecule, immunoglobulin-associated beta)
- pecam1a (platelet and endothelial cell adhesion molecule 1a)
- il21r.2 (interleukin 21 receptor, tandem duplicate 2)
- hbl1 (hexose-binding lectin 1)
- spi1a (Spi-1 proto-oncogene a)
- ada (adenosine deaminase)
- mhc2dcb (major histocompatibility complex class II DCB gene)
- spi1b (Spi-1 proto-oncogene b)
- il21r.1 (interleukin 21 receptor, tandem duplicate 1)
- hyou1 (hypoxia up-regulated 1)
- mbl2 (mannose binding lectin 2)
- igl1v11 (immunoglobulin light 1 variable 11)
- ighd (immunoglobulin heavy constant delta)
- mhc2dgb (major histocompatibility complex class II DGB gene)
- nfkb2 (nuclear factor of kappa light polypeptide gene enhancer in B-cells 2 (p49/p100))
- cd79a (CD79a molecule, immunoglobulin-associated alpha)
- hbl2 (hexose-binding lectin 2)
- mhc2dab (major histocompatibility complex class II DAB gene)
- prkcdb (protein kinase C, delta b)
- irf2bp2a (interferon regulatory factor 2 binding protein 2a)
- igl1c1 (immunoglobulin light 1 constant 1)
- mhc2d8.45b1 (major histocompatibility complex class II d8.45b1)
- mhc2dbb (major histocompatibility complex class II DBB gene)
- prkcda (protein kinase C, delta a)
- hbl4 (hexose-binding lectin 4)
- ighm (immunoglobulin heavy constant mu)
- sec61a1b (SEC61 translocon subunit alpha 1b)
- irf2bp2b (interferon regulatory factor 2 binding protein 2b)
- slc39a7 (solute carrier family 39 member 7)
- sec61a1a (SEC61 translocon subunit alpha 1a)
- pecam1b (platelet and endothelial cell adhesion molecule 1b)
- cd81a (CD81 molecule a)
